# benfotiamine

Organism: Homo sapiens
Source: DSigDB
Evidence: text mining of abstracts

Genes named with it (2):
- ALB (albumin): PMID 20413516, 22271422, 22792314, 21342411, 24843471
- DDR2 (discoidin domain receptor tyrosine kinase 2): PMID 21511829, 21528758, 23278494, 20188835, 22997160, 21342411
